Compound: WAY-314397
Species: Homo sapiens
Database: Probes & Drugs

Targets (7):
- ALDH1A1 (aldehyde dehydrogenase 1 family member A1): biochemical pActivity 4.5
- AMPC: biochemical pActivity 4.55
- GAA (alpha glucosidase): biochemical pActivity 4.25
- HPGD (15-hydroxyprostaglandin dehydrogenase): biochemical pActivity 4.5
- LMNA (lamin A/C): biochemical pActivity 4.9
- MAPT (microtubule associated protein tau): biochemical pActivity 4.55
- POLB (DNA polymerase beta): biochemical pActivity 6.95
